Adult Fanconi syndrome
Homo sapiens, DisGeNET, curated associations

UMLS: C0341703
Class: Disease or Syndrome

Associated genes (4):
- EHHADH (enoyl-CoA hydratase and 3-hydroxyacyl CoA dehydrogenase): score 0.52; CTD, ORPHANET; 1 papers
- SLC34A1 (solute carrier family 34 member 1): score 0.51; CTD, ORPHANET; 1 papers
- GPX3 (glutathione peroxidase 3): score 0.30; CTD; 1 papers
- SLC2A2 (solute carrier family 2 member 2): score 0.30; CTD; 1 papers
